# RP11-494K3.2

Organism: Homo sapiens
Source: miEAA, NPInter mature

microRNAs (2):
hsa-miR-296-3p, hsa-miR-491-3p
